# Taste transduction

Organism: Homo sapiens
Source: miEAA, KEGG mature

microRNAs (524):
hsa-miR-501-3p hsa-miR-548aj-5p hsa-miR-3613-3p hsa-miR-204-5p hsa-miR-6832-3p hsa-miR-302d-5p hsa-miR-1178-3p hsa-miR-2115-3p hsa-let-7b-5p hsa-miR-548c-3p hsa-miR-339-5p hsa-miR-518f-5p hsa-miR-5590-5p hsa-miR-500b-5p hsa-miR-5702 hsa-miR-1224-3p hsa-miR-3680-3p hsa-miR-1236-3p hsa-miR-4446-5p hsa-miR-4480 hsa-miR-29b-1-5p hsa-miR-4753-3p hsa-miR-4270 hsa-miR-939-5p hsa-miR-30c-5p
hsa-miR-133b hsa-miR-150-5p hsa-miR-3150a-3p hsa-miR-6772-3p hsa-miR-599 hsa-miR-6752-3p hsa-miR-6888-3p hsa-miR-1207-5p hsa-miR-6127 hsa-miR-122-5p hsa-miR-4539 hsa-miR-624-3p hsa-miR-5197-3p hsa-miR-6825-5p hsa-miR-1343-5p hsa-miR-2110 hsa-miR-1266-5p hsa-miR-367-5p hsa-miR-1468-3p hsa-miR-3622b-3p hsa-miR-4659b-5p hsa-miR-515-5p hsa-miR-3692-3p hsa-miR-1260b hsa-miR-370-3p
hsa-miR-30c-1-3p hsa-miR-335-3p hsa-miR-214-3p hsa-miR-644a hsa-miR-522-5p hsa-miR-362-5p hsa-miR-548an hsa-miR-6848-3p hsa-miR-5703 hsa-miR-940 hsa-miR-383-3p hsa-miR-1245b-5p hsa-miR-371b-5p hsa-miR-1292-3p hsa-miR-143-5p hsa-miR-106a-5p hsa-miR-7977 hsa-miR-188-3p hsa-miR-504-3p hsa-miR-4464 hsa-miR-3120-5p hsa-miR-4287 hsa-miR-520b-3p hsa-miR-30d-3p hsa-miR-6836-3p
hsa-miR-6808-5p hsa-miR-19b-1-5p hsa-miR-3120-3p hsa-miR-450b-5p hsa-miR-4298 hsa-miR-3689c hsa-miR-485-3p hsa-miR-137-3p hsa-miR-188-5p hsa-miR-7161-3p hsa-miR-1253 hsa-miR-6878-5p hsa-miR-5698 hsa-miR-6862-5p hsa-miR-7154-5p hsa-miR-6887-3p hsa-miR-302d-3p hsa-miR-548aa hsa-miR-3183 hsa-miR-466 hsa-miR-627-3p hsa-miR-6129 hsa-miR-5089-3p hsa-miR-6739-3p hsa-miR-153-3p
hsa-miR-221-5p hsa-miR-433-3p hsa-miR-4743-3p hsa-miR-5196-3p hsa-miR-4448 hsa-miR-2276-3p hsa-miR-4777-5p hsa-miR-4659a-3p hsa-miR-3913-5p hsa-miR-4492 hsa-miR-6849-3p hsa-miR-6727-3p hsa-miR-564 hsa-miR-5189-5p hsa-miR-30a-3p hsa-miR-6763-5p hsa-miR-154-3p hsa-miR-3124-3p hsa-miR-557 hsa-miR-1302 hsa-miR-6888-5p hsa-miR-4687-3p hsa-miR-3064-5p hsa-miR-520e-3p hsa-miR-520d-3p
hsa-miR-448 hsa-miR-8485 hsa-miR-1-5p hsa-miR-3065-5p hsa-miR-4801 hsa-miR-4425 hsa-miR-5692a hsa-miR-6817-5p hsa-miR-3665 hsa-miR-373-5p hsa-miR-4793-5p hsa-miR-129-5p hsa-miR-513a-3p hsa-miR-7156-5p hsa-miR-632 hsa-miR-6809-3p hsa-miR-4677-5p hsa-miR-197-3p hsa-miR-6852-5p hsa-miR-3652 hsa-miR-3622a-3p hsa-miR-6776-3p hsa-miR-519d-3p hsa-miR-5589-3p hsa-miR-616-5p
hsa-miR-6893-5p hsa-miR-1281 hsa-miR-2277-3p hsa-miR-5001-5p hsa-miR-1227-3p hsa-miR-1277-5p hsa-miR-4438 hsa-miR-3679-3p hsa-miR-1298-3p hsa-miR-30b-3p hsa-miR-6079 hsa-miR-3922-3p hsa-miR-133a-3p hsa-miR-4286 hsa-miR-3938 hsa-miR-508-3p hsa-miR-125b-5p hsa-miR-329-3p hsa-miR-6778-3p hsa-miR-423-5p hsa-miR-607 hsa-miR-208a-3p hsa-miR-335-5p hsa-miR-4769-3p hsa-miR-6780a-5p
hsa-miR-762 hsa-miR-211-5p hsa-miR-6778-5p hsa-miR-147a hsa-miR-3190-5p hsa-miR-605-5p hsa-miR-182-5p hsa-miR-342-3p hsa-miR-4778-3p hsa-miR-6130 hsa-miR-1290 hsa-miR-520c-5p hsa-miR-4638-5p hsa-miR-1260a hsa-miR-519a-5p hsa-miR-6760-5p hsa-miR-7151-3p hsa-miR-513a-5p hsa-miR-2467-3p hsa-miR-1307-3p hsa-miR-4762-5p hsa-miR-3175 hsa-miR-4284 hsa-miR-518d-5p hsa-miR-670-5p
hsa-miR-8063 hsa-miR-3617-5p hsa-miR-6811-5p hsa-miR-4776-3p hsa-miR-5695 hsa-miR-9-5p hsa-miR-1248 hsa-miR-28-3p hsa-miR-4441 hsa-miR-3973 hsa-miR-4635 hsa-miR-23b-3p hsa-miR-660-3p hsa-miR-135a-5p hsa-miR-6726-5p hsa-miR-103a-3p hsa-miR-4748 hsa-miR-532-3p hsa-miR-136-3p hsa-miR-6758-5p hsa-miR-95-5p hsa-miR-6504-5p hsa-miR-1827 hsa-miR-4263 hsa-miR-3911
hsa-miR-647 hsa-miR-7111-3p hsa-miR-4498 hsa-miR-5011-5p hsa-miR-4680-5p hsa-miR-6829-3p hsa-miR-6860 hsa-miR-4763-3p hsa-miR-4253 hsa-miR-657 hsa-miR-4789-5p hsa-miR-4279 hsa-miR-7158-3p hsa-miR-876-5p hsa-miR-124-3p hsa-miR-937-5p hsa-miR-3135b hsa-miR-567 hsa-miR-106b-5p hsa-miR-3691-3p hsa-miR-6747-3p hsa-miR-4731-5p hsa-miR-4328 hsa-miR-346 hsa-miR-24-3p
hsa-miR-4430 hsa-miR-3934-3p hsa-miR-4311 hsa-miR-412-3p hsa-miR-4659b-3p hsa-miR-4505 hsa-miR-6842-3p hsa-miR-6856-5p hsa-miR-208b-3p hsa-miR-19a-5p hsa-miR-192-5p hsa-miR-4484 hsa-miR-186-3p hsa-miR-4518 hsa-miR-761 hsa-miR-5584-5p hsa-miR-5087 hsa-miR-5587-5p hsa-miR-4273 hsa-miR-6499-3p hsa-miR-6857-5p hsa-miR-5787 hsa-miR-513b-5p hsa-miR-1267 hsa-miR-519b-5p
hsa-miR-1202 hsa-miR-371a-5p hsa-miR-6516-3p hsa-miR-3689a-3p hsa-miR-302c-3p hsa-miR-520h hsa-miR-4698 hsa-miR-6165 hsa-miR-603 hsa-miR-519c-5p hsa-miR-6791-5p hsa-miR-4685-3p hsa-miR-6824-3p hsa-miR-326 hsa-miR-4728-3p hsa-miR-1323 hsa-miR-6831-3p hsa-miR-767-3p hsa-miR-302a-3p hsa-miR-2117 hsa-miR-602 hsa-miR-5196-5p hsa-miR-2355-5p hsa-miR-371a-3p hsa-miR-548t-3p
hsa-miR-523-5p hsa-miR-6754-5p hsa-miR-5591-5p hsa-miR-4709-3p hsa-miR-9500 hsa-miR-141-5p hsa-miR-5186 hsa-miR-4487 hsa-miR-526a-5p hsa-miR-6780a-3p hsa-miR-2116-5p hsa-miR-4795-3p hsa-miR-7974 hsa-miR-520c-3p hsa-miR-4794 hsa-miR-518e-5p hsa-miR-4533 hsa-miR-196b-5p hsa-miR-1226-3p hsa-miR-6881-3p hsa-miR-5701 hsa-miR-3187-5p hsa-miR-502-3p hsa-miR-6810-5p hsa-miR-4747-5p
hsa-miR-211-3p hsa-miR-33a-3p hsa-miR-296-3p hsa-miR-144-5p hsa-miR-4522 hsa-miR-4268 hsa-miR-19b-2-5p hsa-miR-510-5p hsa-miR-4307 hsa-miR-223-5p hsa-miR-483-3p hsa-miR-30e-3p hsa-miR-6843-3p hsa-miR-887-5p hsa-miR-362-3p hsa-miR-126-5p hsa-miR-6133 hsa-miR-5088-3p hsa-miR-302b-5p hsa-miR-4423-5p hsa-miR-138-1-3p hsa-miR-4637 hsa-miR-600 hsa-miR-6867-5p hsa-miR-331-3p
hsa-miR-19b-3p hsa-miR-519d-5p hsa-miR-190a-3p hsa-miR-1231 hsa-miR-3622b-5p hsa-miR-4659a-5p hsa-miR-6812-3p hsa-miR-548x-5p hsa-miR-3167 hsa-miR-34c-5p hsa-miR-612 hsa-miR-1285-3p hsa-miR-539-3p hsa-miR-6764-3p hsa-miR-920 hsa-miR-519e-5p hsa-miR-6758-3p hsa-miR-6885-3p hsa-miR-8075 hsa-miR-372-5p hsa-miR-4489 hsa-miR-3945 hsa-miR-3941 hsa-miR-26b-5p hsa-miR-1247-3p
hsa-miR-203a-5p hsa-miR-5693 hsa-miR-4782-3p hsa-miR-29b-2-5p hsa-miR-8084 hsa-miR-4485-5p hsa-miR-6741-3p hsa-miR-5003-3p hsa-miR-148a-5p hsa-miR-487a-3p hsa-miR-1-3p hsa-miR-548f-5p hsa-miR-526b-3p hsa-miR-5006-3p hsa-miR-4528 hsa-miR-6823-5p hsa-miR-29a-3p hsa-miR-4755-5p hsa-miR-4283 hsa-miR-1264 hsa-miR-6828-3p hsa-miR-520g-3p hsa-miR-6511b-3p hsa-miR-6833-3p hsa-miR-7113-3p
hsa-miR-203a-3p hsa-miR-6788-5p hsa-miR-5689 hsa-miR-219a-5p hsa-miR-636 hsa-miR-365a-3p hsa-miR-507 hsa-miR-4643 hsa-miR-877-3p hsa-miR-3667-3p hsa-miR-4288 hsa-miR-6766-3p hsa-miR-545-5p hsa-miR-3619-5p hsa-miR-4514 hsa-miR-6768-3p hsa-miR-642b-5p hsa-miR-6734-3p hsa-miR-4325 hsa-miR-6893-3p hsa-miR-3689b-3p hsa-miR-6780b-3p hsa-miR-4780 hsa-miR-122-3p hsa-miR-6515-3p
hsa-miR-6817-3p hsa-miR-548aw hsa-miR-6873-3p hsa-miR-19a-3p hsa-miR-20a-5p hsa-miR-6769b-3p hsa-miR-4300 hsa-miR-5193 hsa-miR-3191-5p hsa-miR-1976 hsa-miR-372-3p hsa-miR-3176 hsa-miR-518c-5p hsa-miR-4724-5p hsa-miR-548ap-3p hsa-miR-7106-5p hsa-miR-3660 hsa-miR-520a-3p hsa-miR-3126-3p hsa-miR-3122 hsa-miR-4445-5p hsa-miR-7110-3p hsa-miR-212-5p hsa-miR-4778-5p hsa-miR-520f-3p
hsa-miR-623 hsa-miR-330-5p hsa-miR-93-5p hsa-miR-670-3p hsa-miR-149-5p hsa-miR-4305 hsa-miR-641 hsa-miR-6793-3p hsa-miR-4734 hsa-miR-4516 hsa-miR-4731-3p hsa-miR-302b-3p hsa-miR-4699-3p hsa-miR-3529-3p hsa-miR-511-3p hsa-miR-373-3p hsa-miR-6779-5p hsa-miR-4723-3p hsa-miR-548o-3p hsa-miR-22-5p hsa-miR-4526 hsa-miR-8073 hsa-miR-30c-2-3p hsa-miR-552-5p hsa-miR-744-5p
hsa-miR-297 hsa-miR-6789-3p hsa-miR-4706 hsa-miR-20b-5p hsa-miR-664a-5p hsa-miR-4428 hsa-miR-6791-3p hsa-miR-6873-5p hsa-miR-3671 hsa-miR-3147 hsa-miR-4722-3p hsa-miR-513c-5p hsa-miR-6501-5p hsa-miR-744-3p hsa-miR-329-5p hsa-miR-302e hsa-miR-4503 hsa-miR-17-5p hsa-miR-3142 hsa-miR-185-3p hsa-miR-34b-3p hsa-miR-1238-3p hsa-miR-4434 hsa-miR-3606-3p hsa-miR-7106-3p
hsa-miR-6866-3p hsa-miR-6511b-5p hsa-miR-4457 hsa-miR-4666a-5p hsa-miR-205-3p hsa-miR-661 hsa-miR-513c-3p hsa-miR-6735-3p hsa-miR-142-3p hsa-miR-548g-5p hsa-miR-450a-2-3p hsa-miR-4749-5p hsa-miR-6792-5p hsa-miR-4510 hsa-miR-96-5p hsa-miR-6511a-3p hsa-miR-1273h-5p hsa-miR-4768-5p hsa-miR-3977 hsa-miR-92a-3p hsa-miR-222-5p hsa-miR-3189-3p hsa-miR-4789-3p hsa-miR-22-3p
